# new growing cell tip

Organism: Candidozyma auris
Source: Gene Ontology annotations
Aspect: cellular component
Evidence codes: IEA electronic annotation

A cell tip that was newly formed at the last cell division, and that has started to grow after the cell has activated bipolar cell growth (i.e. in which new end take-off, NETO, has taken place). New end take-off is when monopolar cells initiate bipolar growth.

Genes annotated directly: located in, IEA (4):
- B9J08_000384
- B9J08_002611
- B9J08_002876
- FKS1

Identifier: GO:0035841
Synonyms: new cell tip after activation of bipolar cell growth; post-NETO new cell end; post-NETO new cell tip; post-new end take-off new cell tip
Parent terms: is a growing cell tip
